Set: 15358818-table2
Species: Homo sapiens
Database: Harmonizome dataset GeneSigDB Published Gene Signatures
Study: PMID:15358818
Link: http://genesigdb.org/genesigdb/signaturedetail.jsp?signatureId=15358818-table2
Set type: PubMedID
Association: gene-PubMedID associations by PubMedID of publication reporting gene signature
Measurement: association by data aggregation

Genes (52):
- OLR1 (oxidized low density lipoprotein receptor 1)
- KLF9 (KLF transcription factor 9)
- AOX1 (aldehyde oxidase 1)
- RARG (retinoic acid receptor gamma)
- TRAP1 (TNF receptor associated protein 1)
- MED1 (mediator complex subunit 1)
- AGO1 (argonaute RISC component 1)
- GPX4 (glutathione peroxidase 4)
- SMARCD3 (SWI/SNF related BAF chromatin remodeling complex subunit D3)
- NIFK (nucleolar protein interacting with the FHA domain of MKI67)
- NFKB1 (nuclear factor kappa B subunit 1)
- SIRT2 (sirtuin 2)
- CCN2 (cellular communication network factor 2)
- NOSIP (nitric oxide synthase interacting protein)
- WWOX (WW domain containing oxidoreductase)
- P3H1 (prolyl 3-hydroxylase 1)
- CCNH (cyclin H)
- NEDD9 (neural precursor cell expressed, developmentally down-regulated 9)
- IDO1 (indoleamine 2,3-dioxygenase 1)
- TNFAIP3 (TNF alpha induced protein 3)
- DPF2 (double PHD fingers 2)
- MCM3 (minichromosome maintenance complex component 3)
- QSOX1 (quiescin sulfhydryl oxidase 1)
- ATOX1 (antioxidant 1 copper chaperone)
- TXNRD1 (thioredoxin reductase 1)
- RAD51B (RAD51 paralog B)
- DEAF1 (DEAF1 transcription factor)
- KAT2B (lysine acetyltransferase 2B)
- HYAL3 (hyaluronidase 3)
- TIMP3 (TIMP metallopeptidase inhibitor 3)
- ASNS (asparagine synthetase (glutamine-hydrolyzing))
- TDP2 (tyrosyl-DNA phosphodiesterase 2)
- TRAF5 (TNF receptor associated factor 5)
- EIF3B (eukaryotic translation initiation factor 3 subunit B)
- EEF2 (eukaryotic translation elongation factor 2)
- MMS19 (MMS19 cytosolic iron-sulfur assembly component)
- CDC7 (cell division cycle 7)
- GADD45A (growth arrest and DNA damage inducible alpha)
- BIRC3 (baculoviral IAP repeat containing 3)
- FASTKD4 (FASTK mitochondrial RNA regulator 4)
- MCM3AP (minichromosome maintenance complex component 3 associated protein)
- ODC1 (ornithine decarboxylase 1)
- RPS25 (ribosomal protein S25)
- RBBP6 (RB binding protein 6, ubiquitin ligase)
- TOM1 (target of myb1 membrane trafficking protein)
- NFKBIA (NFKB inhibitor alpha)
- EPS8 (EGFR pathway substrate 8, signaling adaptor)
- CDK20 (cyclin dependent kinase 20)
- CD81 (CD81 molecule)
- LONP1 (lon peptidase 1, mitochondrial)
- H2AC18 (H2A clustered histone 18)
- PTH (parathyroid hormone)
